# STRUCTURAL BRAIN ANOMALIES WITH IMPAIRED INTELLECTUAL DEVELOPMENT AND CRANIOSYNOSTOSIS

Organism: Homo sapiens
Source: Rat Genome Database disease ontology annotations
Evidence codes: IAGP association of genotype and phenotype

A disease characterized by small head circumference with abnormalities in brain anatomy including variable deficiency of the corpus callosum (including agenesis), abnormal conformation of the ventricles and posterior fossa, hypoplasia of both cerebellar hemispheres, colpocephaly, and partial rhombencephalosynapsis (absence of the cerebellar vermis with fusion of the cerebellar hemispheres). Intellectual development is moderately to severely impaired.

Genes annotated directly (1):
- ZIC1 (Zic family zinc finger 1): IAGP from ClinVar; IAGP from OMIM; IAGP from ClinVar PMID:25741868

Identifier: DOID:9002109
Synonyms: BAIDCS
Parent terms: is a intellectual disability; is a craniosynostosis
